Organism: Rattus norvegicus
Source: Rat Genome Database disease ontology annotations
Evidence codes: ISO sequence orthology

Genes annotated directly (1):
- Vcp (valosin-containing protein): ISO from OMIM; ISO from ClinVar PMID:21387114

Disease: inclusion body myopathy with early-onset Paget disease of bone with or without frontotemporal dementia 1
An inclusion body myopathy with Paget disease of bone and frontotemporal dementia that has material basis in heterozygous mutation in VCP on chromosome 9p13.3.
Identifier: DOID:0111385
Synonyms: IBMPFD1; inclusion body myopathy with early-onset Paget disease with or without frontotemporal dementia 1; INCLUSION BODY MYOPATHY WITH PAGET DISEASE OF BONE AND FRONTOTEMPORAL DEMENTIA TYPE 1; MSP1; multisystem proteinopathy 1
Parent terms: is a autosomal dominant disease; is a inclusion body myopathy with Paget disease of bone and frontotemporal dementia
